negative regulation of tubulin deacetylation (GO:1904428)
Rattus norvegicus, miEAA, GO Annotations indirect mature

microRNAs (1):
- rno-miR-206-3p
